mmu-miR-511-3p
Mus musculus, DIANA-TarBase v9

Targets supported by HITS-CLIP (222):
Zfp281, Herc4, Uroc1, Idh3g, Zfp385b, Rreb1, Gcdh, Zzef1, Kmt2e, Uqcrq, Sgpp1, Sema4d, Zc3h7b, Bms1, Rnf34, Igf2r, Rfesd, Smarca5, Plscr4, Atxn10, Sbno2, Srpk2, Rsbn1, Tubgcp4, Hc,
Arid2, Cnot10, Drg1, Phf21a, Snx13, Cbx4, Cpeb4, mt-Nd5, Fgfr1, Esrra, Ncoa2, Sntb2, Brd4, Ehmt1, Ubr3, Pkp4, Vav2, Lgals3, Fmn1, Alcam, Itfg2, Clip2, Matr3, St3gal5, Rnf149,
Rap1b, Pdk1, Tbcel, Idh3b, Slc5a3, Pdcd6ip, Nucks1, Mcl1, Mapk6, Maml1, Xrn2, Arl8b, Marcks, H2-K1, Agfg1, Lin9, Cfh, Ddost, App, Dvl3, Nufip2, Vapa, Gan, Pdk4, Kmt2d,
Atp2a2, Virma, Ark2n, Pzp2, Tnrc6b, Pcdh7, Aox3, Hibadh, Dyrk1a, Gckr, Usp9x, Akr1c6, Zfp800, Cep170, Myrf, Bach2, Mtrex, Lifr, Rif1, Ints8, Mpp1, Hgd, Rnf103, Myo1e, Hs6st1,
Nadk2, Zfp36l2, Serpinc1, Yy1, Rbm47, Atp6v0e, Bcl6, Rheb, Psme3, Slc38a3, Cyb5r3, Fut8, Fndc3b, Nckap1, Nckap1l, Rps6ka3, Fnip2, C1galt1, Birc2, Slc27a2, Rwdd4a, Rap2b, Map4k3, Ireb2, Evi2a,
mt-Cytb, Homer1, Dguok, Ythdf3, Nr3c1, Ostc, Prpf40a, Eci2, Parg, Svil, Pah, H2bc18, Cyp4b1, Ccnt1, Inhba, Ddx5, Eif4g3, Sik1, Ptchd1, Akirin2, Fam120a, Apob, Ankrd50, Wbp1l, Eprs1,
Jak1, Mief1, Galnt2, Hmox1, Casp8ap2, Peli1, Lyst, Ell2, Qki, Agl, Fkbp2, Dctn1, Frmd4a, Siglec1, Zc3h7a, Igfbp2, Zbtb34, Larp1, Zfp148, Tshz1, Akap13, Tm9sf3, Klf9, Lmnb1, Sec31a,
Tnpo1, Ppp2r1b, Myo5a, Ripor1, Mkln1, Hnrnph2, Gimap6, Naa25, Xylt2, Met, Vps13d, Plbd2, Tor1b, Uhmk1, Trpc4ap, Ppp6r3, Man2a1, Mfap3, Hmgcs1, Phlpp1, Srcap, Topbp1, Ap3d1, Ap1g1, Csnk1a1,
Ulk2, Ncor2, Igf1, Hipk1, Ptpra, Tmbim6, Nrdc, Capn2, Cd84, Nr1i2, Atp1b3, Exosc1, Pik3c2a, Sec23ip, Fgd4, Fyb1, Rhoq, Nbr1, Hps3, Hgfac, Fah, Dab2
